GO term: L-xylulose reductase (NADPH) activity
Species: Xenopus laevis
Database: Gene Ontology annotations
Description: Catalysis of the reaction: NADP+ + xylitol = L-xylulose + H+ + NADPH.
Identifier: GO:0050038
Parent terms: is a oxidoreductase activity, acting on the CH-OH group of donors, NAD or NADP as acceptor
Aspect: molecular function
Evidence codes: IEA electronic annotation

Genes annotated directly (1):
- dcxr.L (dicarbonyl/L-xylulose reductase L homeolog): enables, IEA
